Set: GOBP_REGULATION_OF_PLASMA_MEMBRANE_ORGANIZATION
Species: Homo sapiens
Database: MSigDB 2026.2.Hs, GO biological process
Description: regulation of plasma membrane organization
Exact source: GO:1903729

Members (15):
S100A10, XRCC4, MYH9, DNM2, RAB3A, AHNAK, WASL, ANXA2, ATP10A, GSN, SH3GLB1, SYTL4, ASAP1, ATP8B1, FASLG
